Organism: Danio rerio
Source: Gene Ontology annotations
Aspect: biological process
Evidence codes: IMP mutant phenotype

Genes annotated directly (1):
- tpd52 (tumor protein D52): acts upstream of or within, IMP PMID:33166425

GO term: positive regulation of hematopoietic stem cell proliferation
Any process that activates or increases the frequency, rate or extent of hematopoietic stem cell proliferation.
Identifier: GO:1902035
Synonyms: positive regulation of hemopoietic stem cell proliferation; up regulation of hematopoietic stem cell proliferation; up regulation of hemopoietic stem cell proliferation; up-regulation of hematopoietic stem cell proliferation; up-regulation of hemopoietic stem cell proliferation; upregulation of hematopoietic stem cell proliferation
Parent terms: is a regulation of hematopoietic stem cell proliferation; is a positive regulation of stem cell proliferation
Regulates: positively regulates hematopoietic stem cell proliferation
